Gene list: Human betaherpesvirus 5 membrane glycoprotein UL141 (gene: UL141)
Species: Homo sapiens
Database: Enrichr library Virus-Host PPI P-HIPSTer 2020
Set type: human proteins that interact, or are predicted to interact, with a virus or viral protein
Resource: http://phipster.org/

Genes (31):
- ARHGEF4 (Rho guanine nucleotide exchange factor 4)
- ATM (ATM serine/threonine kinase)
- B2M (beta-2-microglobulin)
- BRCA1 (BRCA1 DNA repair associated)
- CD7 (CD7 molecule)
- CD8A (CD8 subunit alpha)
- CTNNB1 (catenin beta 1)
- EGFR (epidermal growth factor receptor)
- ELAVL1 (ELAV like RNA binding protein 1)
- FN1 (fibronectin 1)
- GRB2 (growth factor receptor bound protein 2)
- KIR3DS1 (killer cell immunoglobulin like receptor, three Ig domains and short cytoplasmic tail 1)
- LILRB1 (leukocyte immunoglobulin like receptor B1)
- LILRB2 (leukocyte immunoglobulin like receptor B2)
- PSMD4 (proteasome 26S subunit ubiquitin receptor, non-ATPase 4)
- RAD23B (RAD23 nucleotide excision repair protein B)
- SFN (stratifin)
- SRC (SRC proto-oncogene, non-receptor tyrosine kinase)
- STAT1 (signal transducer and activator of transcription 1)
- STAT3 (signal transducer and activator of transcription 3)
- TNFRSF10B (TNF receptor superfamily member 10b)
- TTN (titin)
- UBC (ubiquitin C)
- UBD (ubiquitin like modifier D)
- VCAM1 (vascular cell adhesion molecule 1)
- YWHAB (tyrosine 3-monooxygenase/tryptophan 5-monooxygenase activation protein beta)
- YWHAE (tyrosine 3-monooxygenase/tryptophan 5-monooxygenase activation protein epsilon)
- YWHAG (tyrosine 3-monooxygenase/tryptophan 5-monooxygenase activation protein gamma)
- YWHAH (tyrosine 3-monooxygenase/tryptophan 5-monooxygenase activation protein eta)
- YWHAQ (tyrosine 3-monooxygenase/tryptophan 5-monooxygenase activation protein theta)
- YWHAZ (tyrosine 3-monooxygenase/tryptophan 5-monooxygenase activation protein zeta)
